# PMC6611711 F6

Organism: Homo sapiens
Source: Enrichr library PFOCR Pathways 2023
Set type: genes read from a pathway figure of a published paper
Resource: https://pfocr.wikipathways.org/

Genes (9):
FASN, LPA, PC, PCX, PEMT, PGP, SMS, SMS-PS, TG

Study: PMC6611711
